# GO0050434 positive regulation of viral transcription

Organism: Mus musculus
Source: miEAA, miRWalk GO mature

microRNAs (7):
mmu-miR-17-5p mmu-miR-181a-5p mmu-miR-19b-3p mmu-miR-297a-5p mmu-miR-30e-5p mmu-miR-340-5p mmu-miR-362-5p
